# Pseudo-Hurler Polydystrophy

Organism: Homo sapiens
Source: DisGeNET, all sources
Class: Disease or Syndrome

Score 0.3 or more (2):
- GNPTAB (N-acetylglucosamine-1-phosphate transferase subunits alpha and beta)
- MCOLN1 (mucolipin TRP cation channel 1)

Score below 0.1, mostly text-mined (5):
- GNPTG (N-acetylglucosamine-1-phosphate transferase subunit gamma)
- GLB1 (galactosidase beta 1)
- IL2 (interleukin 2)
- OGA (O-GlcNAcase)
- NAGPA (N-acetylglucosamine-1-phosphodiester alpha-N-acetylglucosaminidase)

UMLS: C0033788
